# abnormal optic nerve morphology

Organism: Mus musculus (genes given as human orthologs)
Source: Harmonizome dataset MPO Gene-Phenotype Associations
Set type: phenotype
Association: gene-phenotype associations from phenotyping studies of knockout mice
Measurement: association by various assays depending on phenotype

Genes (78):
- GLI3 (GLI family zinc finger 3)
- TP53 (tumor protein p53)
- MCOLN1 (mucolipin TRP cation channel 1)
- SLC17A5 (solute carrier family 17 member 5)
- GDF6 (growth differentiation factor 6)
- GAP43 (growth associated protein 43)
- ANK2 (ankyrin 2)
- NMNAT2 (nicotinamide nucleotide adenylyltransferase 2)
- BBS4 (Bardet-Biedl syndrome 4)
- NAV2 (neuron navigator 2)
- POMGNT1 (protein O-linked mannose N-acetylglucosaminyltransferase 1 (beta 1,2-))
- TFAM (transcription factor A, mitochondrial)
- MITF (melanocyte inducing transcription factor)
- SLC4A3 (solute carrier family 4 member 3)
- COL4A1 (collagen type IV alpha 1 chain)
- VAX2 (ventral anterior homeobox 2)
- SLX4 (SLX4 structure-specific endonuclease subunit)
- ATOH7 (atonal bHLH transcription factor 7)
- DCC (DCC netrin 1 receptor)
- SIX6 (SIX homeobox 6)
- CLCN7 (Cl-/H+ antiporter 7)
- PAX6 (paired box 6)
- GNPAT (glyceronephosphate O-acyltransferase)
- SIRT1 (sirtuin 1)
- MAPK8IP3 (mitogen-activated protein kinase 8 interacting protein 3)
- VSX2 (visual system homeobox 2)
- FKRP (fukutin related protein)
- SCYL1 (SCY1 like pseudokinase 1)
- POLG2 (DNA polymerase gamma 2, accessory subunit)
- FOXF2 (forkhead box F2)
- ATP8A2 (ATPase phospholipid transporting 8A2)
- BMP4 (bone morphogenetic protein 4)
- RAX (retina and anterior neural fold homeobox)
- NR2E1 (nuclear receptor subfamily 2 group E member 1)
- OPA1 (OPA1 mitochondrial dynamin like GTPase)
- SCN1B (sodium voltage-gated channel beta subunit 1)
- GUCY1A1 (guanylate cyclase 1 soluble subunit alpha 1)
- TDRD7 (tudor domain containing 7)
- BARHL2 (BarH like homeobox 2)
- SPTBN4 (spectrin beta, non-erythrocytic 4)
- RYBP (RING1 and YY1 binding protein)
- PAX2 (paired box 2)
- POU4F2 (POU class 4 homeobox 2)
- KIF14 (kinesin family member 14)
- SLC1A1 (solute carrier family 1 member 1)
- GDF11 (growth differentiation factor 11)
- PRSS56 (serine protease 56)
- EPHB1 (EPH receptor B1)
- PXDN (peroxidasin)
- PDE6B (phosphodiesterase 6B)
- SLC1A3 (solute carrier family 1 member 3)
- RXRA (retinoid X receptor alpha)
- BCL2 (BCL2 apoptosis regulator)
- TFB1M (transcription factor B1, mitochondrial)
- NTRK2 (neurotrophic receptor tyrosine kinase 2)
- PLP1 (proteolipid protein 1)
- SOD2 (superoxide dismutase 2)
- LMX1B (LIM homeobox transcription factor 1 beta)
- FA2H (fatty acid 2-hydroxylase)
- OTX2 (orthodenticle homeobox 2)
- VAX1 (ventral anterior homeobox 1)
- CISD2 (CDGSH iron sulfur domain 2)
- DNASE1L2 (deoxyribonuclease 1 like 2)
- SOX2 (SRY-box transcription factor 2)
- NKX6-2 (NK6 homeobox 2)
- FGF10 (fibroblast growth factor 10)
- PRKAB1 (protein kinase AMP-activated non-catalytic subunit beta 1)
- SMOC1 (SPARC related modular calcium binding 1)
- MTERF4 (mitochondrial transcription termination factor 4)
- GPR143 (G protein-coupled receptor 143)
- MAL (mal, T cell differentiation protein (MAL blood group))
- OPA3 (outer mitochondrial membrane lipid metabolism regulator OPA3)
- MT-ND6 (mitochondrially encoded NADH dehydrogenase 6)
- NDUFS4 (NADH:ubiquinone oxidoreductase subunit S4)
- MMP14 (matrix metallopeptidase 14)
- SCRIB (scribble planar cell polarity protein)
- FYN (FYN proto-oncogene, Src family tyrosine kinase)
- RPL24 (ribosomal protein L24)

Link: http://www.informatics.jax.org/searches/Phat.cgi?id=MP:0001330
